# PLAGL1 (PLAG1 like zinc finger 1)

Organism: Homo sapiens
Source: ChEA3 tissue library, brain
Content: genes co-expressed with the factor in samples of this tissue

Co-expressed genes (300):
SRSF7, UHRF1, MCM7, HMGA2, CENPV, GLI3, ODC1, RP11-197O8.1, RP11-541H12.1, AC009237.6, NASP, RP11-616M22.10, MTCO3P46, RP11-790I12.3, TRBV23OR9-2, RP11-27G13.4, RP11-160C18.4, CTC-233O10.1, TRDJ4, RP11-107P7.1, RP1-142O9.2, RP13-34L8.8, AP1S2P1, IGKV6D-21, FAM90A8,
SYF2P1, OR4A48P, CTD-2008P7.7, OR6C69P, RP1-37N7.6, RAN, RP11-1H8.6, RP11-23B5.2, RP11-23E10.5, RP11-119F7.6, CYP46A4P, ZNF736P4Y, SNRPGP16, LA16C-60G3.5, RP11-586K12.5, RP11-338I24.1, LL22NC03-84E4.11, AC015818.6, OR2A41P, RP11-359P14.3, TSPY12P, RP11-19P22.3, USP9YP15, MRPS17P5, RP11-632K21.6,
RP5-1014O16.9, RP11-143N13.3, RP11-638D14.1, ABC12-47043100G14.2, RP11-17E15.1, ELOCP15, ELOCP8, RP3-433G13.1, AF196972.10, IGHVIII-67-3, REXO1L9P, RP11-479G22.7, RP11-284H12.1, AC005042.1, AC006499.9, AC008622.1, AC010518.2, AC011380.1, AC012363.1, AC016734.1, AC022210.1, AC026449.1, AC055866.1, AC063956.1, AC063956.2,
AC069499.1, AC073130.2, AC098784.1, AC104581.1, AC105009.1, AL135842.1, AL138751.1, AL158839.1, AL162426.1, AL356135.1, AP001888.1, CH17-184J24.5, CR759815.1, CR847794.1, CT476828.15, CT476828.7, CT476828.8, GU182339.12, GU182339.6, GU182343.5, GU182347.12, GU182352.6, GU182354.3, GU182354.5, GU182358.3,
IGHD1-1, IGHD1-14, IGHD1-20, IGHD1-26, IGHD1-7, IGHD1OR15-1A, IGHD1OR15-1B, IGHD2-15, IGHD2-2, IGHD2-21, IGHD2-8, IGHD3-16, IGHD3-22, IGHD3-3, IGHD3-9, IGHD4-11, IGHD4-17, IGHD4-23, IGHD4-4, IGHD4OR15-4A, IGHD4OR15-4B, IGHD5-12, IGHD5-18, IGHD5-24, IGHD5-5,
IGHD5OR15-5A, IGHD5OR15-5B, IGHD6-13, IGHD6-19, IGHD6-25, IGHD6-6, IGHD7-27, IGHVIII-22-2, MICG, NMTRS-TGA3-1, RP1-66C13.2, RP11-145M9.2, RP11-157B13.10, RP11-324E6.8, RP11-467N20.8, RP4-655C5.7, RP6-166C19.18, RP6-166C19.23, TEX28P1, TEX28P2, TRBD1, TRDD1, TRDD2, TRDD3, USP9YP24,
VN1R105P, WI2-1043J20.1, XXBAC-BCX105G6.11, ZNF736P12Y, GU182353.5, GU182355.5, IGHJ1P, IGHD2OR15-2A, IGHD2OR15-2B, IGLV3-30, GU182360.3, ELOCP12, ELOCP6, RP11-1437A8.2, AL049872.1, AC018902.1, RP11-395E19.5, RP11-586K12.7, KRT18P53, RP11-564H18.1, RP11-453N3.7, IGKV2-36, RP11-344N17.2, RP11-32B5.4, AC007322.5,
TSPY16P, RP5-1021I20.7, RP11-432M8.4, CH17-184J24.3, CH17-184J24.4, CH17-220P3.1, CH17-220P3.2, CH17-220P3.3, TRBJ2-1, FABP5P13, TSPY18P, TSPY19P, CTD-3216D2.4, MREGP1, MTND1P1, RP11-468N14.3, RP11-552E4.4, LARP1BP3, TSPY21P, RP11-651H2.1, RP11-726G23.6, IGLV3-6, ELOCP10, ELOCP34, RP11-434J24.3,
ELOCP35, RP11-413N13.1, LL22NC03-102D1.16, IGHVII-67-1, IGHVIII-26-1, AC010518.3, IGLJ4, RP6-166C19.17, RP6-166C19.20, RP11-567B20.1, CTD-2331H12.9, IGHD3OR15-3A, IGHD3OR15-3B, HSFY7P, HSFY8P, LCE3B, RP11-790L1.3, RP11-366N18.5, RP11-163I18.2, AC009121.1, IGHV1OR16-2, RP11-147B8.3, RP11-56L13.6, MTND2P3, IGHV1-14,
RP11-626K17.2, RP11-105L10.1, RP5-891H21.1, IGHV3-65, IGHVII-65-1, RFPL4AP7, CTD-2054H24.1, IGHJ2P, RP11-109F19.1, IGHV1-68, RP11-536C10.22, RP13-77O11.8, SSX15P, ZYXP1, IGLV3-17, PNPLA4P1, RP11-726G23.3, RP11-373F14.1, H2ACP1, RP11-303G3.10, RP11-31A23.1, CT47A6, PRR20FP, AP000350.8, PIEZO1P1,
AC078974.2, RP11-27G13.5, RP11-390C19.1, RP11-736K12.1, RP11-483E23.10, AC010655.1, RP11-758I14.2, TAF9P1, TAF9P2, CT476828.1, CT476828.10, CT476828.12, CT476828.13, CT476828.14, CT476828.16, CT476828.17, CT476828.18, CT476828.19, CT476828.2, CT476828.23, CT476828.24, CT476828.25, CT476828.3, CT476828.4, CT476828.6,
CT476828.9, LL22NC03-23C6.15, RP11-448N11.3, PTP4A1P5, MTND4LP12, RP11-715F10.6, IGHD3-10, RP11-313I2.8, RP11-443C10.3, RP11-373F14.2, RP11-467N20.11, RP11-485B17.3, IGKV2-4, RP11-429G17.2, IGKV2-18, AC010141.6, HSFY6P, AC017019.1, PHKG1P4, PLCE1P1, MTND3P24, CTD-2526L21.2, KRTAP9-10P, RP4-608O15.3, IGHJ3P
